# secondary xylem parenchyma, vascular system

Organism: Oryza sativa
Source: Plant Cell Marker DataBase
Tissue: vascular system

Markers, experimental evidence (2):
- HKT1;4 (probable cation transporter HKT7): PMID 32849692
- LOC_Os10g02070: PMID DOI: 10.1016/s0168-9452(00)00209-0

Plant Ontology: PO:0004532
